normal double-stranded DNA binding
Schizosaccharomyces pombe, PomBase single-locus phenotype annotations

A molecular function phenotype in which occurrence of double-stranded DNA binding by a gene product is normal (i.e. indistinguishable from wild type). The relevant gene product may be encoded by the mutated gene, or by a different gene.

Identifier: FYPO:0007542
Synonyms: normal dsDNA binding
Parent terms: is a normal DNA binding

Genes whose perturbation gives this phenotype (2):
- mis4 (adherin Mis4): mis4-C(WT) (partial_amino_acid_deletion, Not assayed or wild type, gel electrophoresis) PMID:33176147
- pcf1 (histone H3-H4 chaperone, CAF assembly factor (CAF-1) complex subunit A Pcf1): pcf1-deltaWHD (partial_amino_acid_deletion, Not assayed or wild type, Electrophoretic mobility shift assay data) PMID:38376141
